xanthophyll binding
Arabidopsis thaliana, Gene Ontology annotations

Binding to xanthophylls, any of several neutral yellow to orange carotenoid pigments containing oxygen.

Identifier: GO:0051738
Parent terms: is a isoprenoid binding; is a pigment binding
Aspect: molecular function
Evidence codes: TAS traceable author statement

Genes annotated directly (1):
- NPQ4 (Chlorophyll A-B binding family protein): enables, TAS PMID:10667783
